GO term: phosphatidylglycerol acyl-chain remodeling
Species: Gallus gallus
Database: Gene Ontology annotations
Description: Remodeling the acyl chains of phosphatidylglycerol, through sequential deacylation and re-acylation reactions, to generate phosphatidylglycerol containing different types of fatty acid acyl chains.
Identifier: GO:0036148
Synonyms: phosphatidylglycerol acyl-chain remodelling
Parent terms: is a phosphatidylglycerol metabolic process
Aspect: biological process
Evidence codes: IEA electronic annotation

Genes annotated directly (1):
- SERAC1 (serine active site containing 1): involved in, IEA
